# cocaine abuse

Organism: Danio rerio
Source: Alliance of Genome Resources disease annotations
Evidence codes: IEA electronic annotation

A substance abuse that involves the recurring use of cocaine despite negative consequences.

Associated genes (42):
- oprl1 (opiate receptor-like 1): implicated via orthology, IEA based on Oprl1 (Rno)
- htr2aa (5-hydroxytryptamine receptor 2Aa): implicated via orthology, IEA based on Htr2a (Rno)
- th2 (tyrosine hydroxylase 2): implicated via orthology, IEA based on cat-2 (Cel)
- fgf2 (fibroblast growth factor 2): marker via orthology, IEA based on Fgf2 (Rno)
- chrnb5a (cholinergic receptor, nicotinic, beta 5a): implicated via orthology, IEA based on CHRNB4 (Hsa)
- chrna5 (cholinergic receptor, nicotinic, alpha 5): implicated via orthology, IEA based on CHRNA5 (Hsa)
- pnoca (prepronociceptin a): implicated via orthology, IEA based on Pnoc (Rno)
- creb1a (cAMP responsive element binding protein 1a): implicated via orthology, IEA based on Creb1 (Rno)
- nr3c1 (nuclear receptor subfamily 3, group C, member 1 (glucocorticoid receptor)): implicated via orthology, IEA based on Nr3c1 (Rno) | marker via orthology, IEA based on NR3C1 (Hsa)
- gria1a (glutamate ionotropic receptor AMPA type subunit 1a): marker via orthology, IEA based on Gria1 (Rno)
- mapk3 (mitogen-activated protein kinase 3): implicated via orthology, IEA based on Mapk3 (Rno)
- htr2ab (5-hydroxytryptamine receptor 2Ab): implicated via orthology, IEA based on Htr2a (Rno)
- th (tyrosine hydroxylase): implicated via orthology, IEA based on cat-2 (Cel)
- prl2 (prolactin 2): marker via orthology, IEA based on PRL (Hsa)
- mapk1 (mitogen-activated protein kinase 1): implicated via orthology, IEA based on Mapk1 (Rno)
- slc6a4a (solute carrier family 6 member 4a): implicated via orthology, IEA based on mod-5 (Cel)
- ccl35.1 (chemokine (C-C motif) ligand 35, duplicate 1): marker via orthology, IEA based on CCL5 (Hsa)
- ddc (dopa decarboxylase): implicated via orthology, IEA based on bas-1 (Cel)
- creb1b (cAMP responsive element binding protein 1b): implicated via orthology, IEA based on Creb1 (Rno)
- slc6a4b (solute carrier family 6 member 4b): implicated via orthology, IEA based on mod-5 (Cel)
- htr1ab (5-hydroxytryptamine receptor 1A b): marker via orthology, IEA based on Htr1a (Rno)
- chrna6 (cholinergic receptor, nicotinic, alpha 6): implicated via orthology, IEA based on CHRNA6 (Hsa)
- tph2 (tryptophan hydroxylase 2 (tryptophan 5-monooxygenase)): implicated via orthology, IEA based on tph-1 (Cel)
- npy1r (neuropeptide Y receptor Y1): implicated via orthology, IEA based on NPY1R (Hsa)
- htr2cl1 (5-hydroxytryptamine (serotonin) receptor 2C, G protein-coupled-like 1): implicated via orthology, IEA based on Htr2c (Rno)
- slc18a2 (solute carrier family 18 member 2): implicated via orthology, IEA based on cat-1 (Cel)
- prl (prolactin): marker via orthology, IEA based on PRL (Hsa)
- pnocb (prepronociceptin b): implicated via orthology, IEA based on Pnoc (Rno)
- chrnb4 (cholinergic receptor nicotinic beta 4 subunit): implicated via orthology, IEA based on CHRNB4 (Hsa)
- cd40lg (CD40 ligand): marker via orthology, IEA based on CD40LG (Hsa)
- cnr2 (cannabinoid receptor 2): implicated via orthology, IEA based on Cnr2 (Rno)
- gria1b (glutamate ionotropic receptor AMPA type subunit 1b): marker via orthology, IEA based on Gria1 (Rno)
- ccl35.2 (chemokine (C-C motif) ligand 35, duplicate 2): marker via orthology, IEA based on CCL5 (Hsa)
- trpv1 (transient receptor potential cation channel, subfamily V, member 1): implicated via orthology, IEA based on Trpv1 (Rno)
- fkbp5 (FKBP prolyl isomerase 5): marker via orthology, IEA based on Fkbp5 (Rno)
- crhbp (corticotropin releasing hormone binding protein): implicated via orthology, IEA based on CRHBP (Hsa)
- homer2 (homer scaffold protein 2): marker via orthology, IEA based on Homer2 (Rno)
- tph1a (tryptophan hydroxylase 1 (tryptophan 5-monooxygenase) a): implicated via orthology, IEA based on tph-1 (Cel)
- pdyn (prodynorphin): marker via orthology, IEA based on Pdyn (Rno)
- tph1b (tryptophan hydroxylase 1b): implicated via orthology, IEA based on tph-1 (Cel)
- mb (myoglobin): marker via orthology, IEA based on MB (Hsa)
- cart2 (cocaine- and amphetamine-regulated transcript 2): marker via orthology, IEA based on CARTPT (Hsa)

Identifier: DOID:809
Synonyms: cocaine use disorder
Parent terms: is a substance abuse; is a Cocaine-Related Disorders
